TG(22:1(13Z)/20:4(5Z,8Z,11Z,14Z)/22:6(4Z,7Z,10Z,13Z,16Z,19Z))
Homo sapiens, Harmonizome dataset HMDB Metabolites of Enzymes

Link: http://www.hmdb.ca/metabolites/HMDB51746
Set type: metabolite
Association: protein-metabolite associations by manual literature curation
Measurement: association by literature curation

Genes (34):
- MTTP (microsomal triglyceride transfer protein)
- CETP (cholesteryl ester transfer protein)
- CEL (carboxyl ester lipase)
- MOGAT3 (monoacylglycerol O-acyltransferase 3)
- LIPC (lipase C, hepatic type)
- PNPLA3 (patatin like domain 3, 1-acylglycerol-3-phosphate O-acyltransferase)
- APOA1 (apolipoprotein A1)
- MGLL (monoglyceride lipase)
- APOC3 (apolipoprotein C3)
- LIPG (lipase G, endothelial type)
- LIPA (lipase A, lysosomal acid type)
- APOA4 (apolipoprotein A4)
- PNPLA4 (patatin like domain 4, phospholipase and triacylglycerol lipase)
- LPL (lipoprotein lipase)
- PLB1 (phospholipase B1)
- P4HB (prolyl 4-hydroxylase subunit beta)
- LIPE (lipase E, hormone sensitive type)
- DGAT1 (diacylglycerol O-acyltransferase 1)
- MOGAT1 (monoacylglycerol O-acyltransferase 1)
- PNLIP (pancreatic lipase)
- APOE (apolipoprotein E)
- SLC27A1 (solute carrier family 27 member 1)
- CPT1B (carnitine palmitoyltransferase 1B)
- PNLIPRP2 (pancreatic lipase related protein 2 (gene/pseudogene))
- LIPF (lipase F, gastric type)
- APOA5 (apolipoprotein A5)
- MOGAT2 (monoacylglycerol O-acyltransferase 2)
- CD36 (CD36 molecule (CD36 blood group))
- CES1 (carboxylesterase 1)
- DGAT2 (diacylglycerol O-acyltransferase 2)
- CPT1A (carnitine palmitoyltransferase 1A)
- APOB (apolipoprotein B)
- PNLIPRP1 (pancreatic lipase related protein 1)
- CPT2 (carnitine palmitoyltransferase 2)
